Dlx2 (distal-less homeobox 2)
Mus musculus, DoRothEA, low-confidence levels D and E

Confidence scale: A (highest, curated) to E (lowest, predicted from motifs or co-expression)

Confidence E, positive mode of regulation (428):
Kcnj13, Tspan4, Dgcr6, Osbpl1a, Aatf, Akap8l, Polr2l, Pgk1, Zmynd11, Mrps16, Zfand5, Drd2, Hecw2, Pdss1, Scn3a, Mrgprb4, Mog, Clasp2, Mlana, Cbfa2t2, Pias2, Cep126, Pkd2, Ndufv1, Mrgprb1,
Sfpq, Spesp1, Sbno2, Pbrm1, Or4a78, Dgkb, Sh2d4b, Hrh1, Ppwd1, Tspan32, Fam177a, Slc8a1, Chaf1a, Zfy1, Tle3, Pstpip2, Defb15, Aftph, Klk1b9, Dpy30, Grhl3, Diaph2, Stim2, Ampd3, Ube2h,
Nras, 4930433I11Rik, Folh1, Klk1b4, Sec16b, Hsfy2, Lypd5, Defb22, Adgrd1, Nfya, Mest, Tubb2a, Chodl, Sgsm2, Klk1b8, Ctnnb1, Aldh1l2, Slc22a8, Fam177a2, Acrbp, Scarb2, Mib2, Pigt, Il18, Rfx4,
Micos10, Rhbdd1, Pnrc2, Or4d2b, Hdac4, Ftcd, Ubap1l, Rbm26, Snx29, Csl, Tbcb, Cdkal1, Fntb, Ankrd13a, Noxo1, Nt5dc2, Mrgpra2a, Nol4, Slc14a1, Cox7b, Ppil1, Ankle2, Kcnd1, Cmip, Ankrd44,
Plpp3, Crym, Nup93, Cyren, Grin2b, Klk1b11, Cdh4, Hmga1, Gabra2, Immp2l, Brca1, Mrgprx1, Rwdd1, Hmox2, S100z, Pum1, Txnl1, Eif2ak3, Tspan5, Dclre1b, Or4a39, Or4a80, Mtus1, Fryl, Pcmtd1,
Nol11, Rpl23, Or5m9b, Pgrmc1, Gmds, Fam43b, Mss51, Dmd, Scn2a, C8b, Krtap14, Klk1b1, Marveld2, Abca1, Anxa1, Bbs9, Atp8b4, Slc5a12, Grm5, Mrgprb8, Nin, Ankrd53, Lpo, Or9q1, 5730455P16Rik,
Scfd1, Ccnl1, Rab23, Sack1b, Mrtfa, Zfhx2, Serpinb6d, Dennd3, Mapkap1, Exoc4, Ldb2, Cs, Serpinb6c, Or10w3, Klk1b16, Klk1b3, Aars2, Mid1, Ppp1r14b, Cnot10, Senp5, Tmc7, Hmgb4, Drgx, Bod1,
Mbnl2, Casp1, Taf7, Epn1, Zfp408, Tgm6, Slc30a10, Or4d2, Atg12, Mrgpra2b, B3galt5, Ppp6r2, Or10am5, Cobll1, Sdk1, Paxbp1, Nudt3, Adamts18, Spock2, Sdcbp, Slc17a1, Rasip1, Ptk2, Or2j3, Klk1,
Srek1ip1, Hibadh, Klk1b21, Acadm, Pbk, Rnls, Opn1mw, Otx2, Serpinb6b, Or10a4, Runx1, Fzd2, Papola, Brms1l, Stc2, Plekha5, Rnf141, Foxp2, Ptchd4, Klk1b5, Or9k2b, Tfec, Mrpl45, Rhno1, Robo2,
Neurl1b, Ap1g2, Haus4, Dym, Herc4, Sh3kbp1, Nmral1, Fhit, Dock4, Zc3h14, Rubcnl, Synj2bp, Rev3l, H2-DMb2, Capn2, Dcdc2a, Rims1, Trpm3, Kif23, Wrnip1, Mrgpra9, Pde4d, Memo1, Lmo3, Mei4,
Mrgprb3, Mrgpra1, Wdr83os, Atp9b, Mrgprb2, Evi5l, Sh2d3c, Nudt5, Ranbp17, Mtif3, 5730409E04Rik, Cert1, Pkd1l2, Uck2, Ifnar1, Tanc2, Btnl2, Lmo7, Mtcl1, Rrm1, Mier3, Klk1b27, Evi5, Yae1d1, Srd5a3,
Mrgpra4, Fitm2, Il1r2, Sntn, Mrgprb5, Slc38a9, Gnb5, Plpp6, Nrp1, Zbtb35, Srsf11, Cldnd1, Habp2, Col28a1, Klk1b26, Mrgpra6, Psmb2, Abcb11, Fam47e, Luc7l, H4f16, Lmo1, Serpinb6e, Pef1, Gemin8,
Chn2, Or4a73, Tatdn3, Dpy19l3, Mdm4, Dicer1, Caps2, Slc4a8, Adgrl2, Gpbp1l1, Trp63, Npsr1, Nf2, Hgsnat, Or51e2, Mrgpra3, Sin3a, Mpi, Cdc42ep2, Ptgfr, Rasgrf1, Cemip2, Ovol1, Asrgl1, Saxo1,
Ttc17, Tpm4, Cwc27, Cnr2, Nln, Slc35f3, Dennd1a, Ppfia1, Adarb2, Map3k4, Onecut1, Dnmt1, Cdca7l, Slc13a5, Itih5, Dcaf8l, Sh3yl1, Klk1b22, Pgm2l1, Pnpla8, Defb34, Gria1, Nbr1, Slc26a4, Plvap,
Gzmm, Or11g1, Jmjd1c, Exoc5, Pter, Chtop, Pold1, Ms4a4a, Or51v14, Pax9, Cystm1, Actr10, Mrgprx2, Arhgap21, Prss8, Ppp2r2a, Sla, Csf2ra, Arg2, Heph, Mbip, Polk, Or51v8, Ube3b, Thap12,
Fkbp1b, Mitf, Rbsn, Or10w1, Cstl1, Unc13c, Mad2l1bp, Trappc8, Cpd, Banp, Or5m9, Cracr2a, Sgcd, Ppp1r12a, Anxa3, Rfc3, R3hcc1, Kmt2c, Jak2, Ivns1abp, Vps54, Mcur1, Anks6, Stbd1, Enah,
Mchr1, Zfp280d, Nsd2, Psen2, Rnf40, H2-DMb1, Cdh6, Nostrin, Anxa7, Shroom2, Zfy2, Tia1, Cripto, Rbm33, Brd1, Insc, Coro2b, Erich2, Ankef1, Or9k2, Hmga1b, Klk1b24, Fhod3, Tut7, Mdga2,
Serpinb6a, Otud4, Ubap2
